Organism: Rattus norvegicus
Source: miEAA, GO Annotations indirect mature

microRNAs (9):
- rno-let-7d-5p
- rno-miR-10b-5p
- rno-miR-124-3p
- rno-miR-134-5p
- rno-miR-206-3p
- rno-miR-292-5p
- rno-miR-30a-5p
- rno-miR-30e-5p
- rno-miR-376b-5p

microRNA set: trans-synaptic signaling by BDNF, modulating synaptic transmission (GO:0099183)
